retinal hemangioblastoma
Homo sapiens, Rat Genome Database disease ontology annotations

Identifier: DOID:5240
Synonyms: Capillary hemangioma of retina; RETINAL CAPILLARY HEMANGIOMA
Parent terms: is a cell type cancer; is a sensory organ benign neoplasm; is a carcinoma; is a retinal cancer; is a hemangioblastoma
Evidence codes: IAGP association of genotype and phenotype

Genes annotated directly (2):
- KMT5A (lysine methyltransferase 5A): IAGP from ClinVar PMID:25741868
- BRD4 (bromodomain containing 4): IAGP from ClinVar PMID:25741868
